# CFL2

Organism: Homo sapiens
Source: miEAA, NPInter mature

microRNAs (135):
- hsa-miR-103b
- hsa-miR-1179
- hsa-miR-1204
- hsa-miR-1205
- hsa-miR-1224-3p
- hsa-miR-1227-3p
- hsa-miR-124-3p
- hsa-miR-1253
- hsa-miR-1255a
- hsa-miR-1255b-5p
- hsa-miR-1256
- hsa-miR-1269a
- hsa-miR-1283
- hsa-miR-1286
- hsa-miR-1294
- hsa-miR-1323
- hsa-miR-136-3p
- hsa-miR-137-3p
- hsa-miR-138-2-3p
- hsa-miR-141-3p
- hsa-miR-142-3p
- hsa-miR-144-3p
- hsa-miR-146a-3p
- hsa-miR-146b-3p
- hsa-miR-155-3p
- hsa-miR-16-2-3p
- hsa-miR-183-3p
- hsa-miR-187-3p
- hsa-miR-188-3p
- hsa-miR-194-5p
- hsa-miR-195-3p
- hsa-miR-196a-3p
- hsa-miR-199a-3p
- hsa-miR-199b-3p
- hsa-miR-19a-3p
- hsa-miR-19b-1-5p
- hsa-miR-19b-2-5p
- hsa-miR-200a-3p
- hsa-miR-200b-3p
- hsa-miR-200c-3p
- hsa-miR-204-5p
- hsa-miR-205-3p
- hsa-miR-2054
- hsa-miR-211-5p
- hsa-miR-2114-3p
- hsa-miR-216b-5p
- hsa-miR-222-3p
- hsa-miR-25-3p
- hsa-miR-26a-2-3p
- hsa-miR-27a-3p
- hsa-miR-27b-3p
- hsa-miR-29a-3p
- hsa-miR-300
- hsa-miR-3065-3p
- hsa-miR-3074-3p
- hsa-miR-30a-3p
- hsa-miR-30b-3p
- hsa-miR-30c-1-3p
- hsa-miR-30d-3p
- hsa-miR-30e-3p
- hsa-miR-3120-3p
- hsa-miR-3129-5p
- hsa-miR-3136-5p
- hsa-miR-3143
- hsa-miR-3145-3p
- hsa-miR-3148
- hsa-miR-3150a-3p
- hsa-miR-3155a
- hsa-miR-3160-3p
- hsa-miR-3171
- hsa-miR-3185
- hsa-miR-3187-3p
- hsa-miR-32-3p
- hsa-miR-3202
- hsa-miR-342-3p
- hsa-miR-34a-3p
- hsa-miR-363-3p
- hsa-miR-367-3p
- hsa-miR-371a-3p
- hsa-miR-373-3p
- hsa-miR-374a-3p
- hsa-miR-381-3p
- hsa-miR-383-5p
- hsa-miR-425-3p
- hsa-miR-4272
- hsa-miR-4282
- hsa-miR-4287
- hsa-miR-4289
- hsa-miR-429
- hsa-miR-4301
- hsa-miR-4311
- hsa-miR-4316
- hsa-miR-4328
- hsa-miR-4458
- hsa-miR-4500
- hsa-miR-450b-3p
- hsa-miR-484
- hsa-miR-491-3p
- hsa-miR-495-3p
- hsa-miR-506-3p
- hsa-miR-513a-3p
- hsa-miR-516a-3p
- hsa-miR-516b-3p
- hsa-miR-545-3p
- hsa-miR-548a-3p
- hsa-miR-548d-3p
- hsa-miR-548e-3p
- hsa-miR-548f-3p
- hsa-miR-548l
- hsa-miR-548o-3p
- hsa-miR-551b-3p
- hsa-miR-570-3p
- hsa-miR-575
- hsa-miR-582-3p
- hsa-miR-587
- hsa-miR-597-5p
- hsa-miR-601
- hsa-miR-605-5p
- hsa-miR-616-3p
- hsa-miR-622
- hsa-miR-623
- hsa-miR-625-3p
- hsa-miR-648
- hsa-miR-657
- hsa-miR-663b
- hsa-miR-664a-3p
- hsa-miR-758-3p
- hsa-miR-760
- hsa-miR-802
- hsa-miR-92a-1-5p
- hsa-miR-92a-2-5p
- hsa-miR-92b-3p
- hsa-miR-936
- hsa-miR-943
- hsa-miR-98-5p
